Transcription factor: HEY1 (hes related family bHLH transcription factor with YRPW motif 1)
Species: Homo sapiens
Database: ChEA3, GTEx co-expression library
Content: the 300 genes whose expression follows the factor's most closely across GTEx samples

Co-expressed genes (300):
NOVA2, TSPAN7, DOCK4, SNN, MAPK11, CYP46A1, PALM, S1PR1, PREX2, ARPP19, ATP1A2, ASPNAT, RAB40B, LGI1, CDK17, FAM219A, CACNG4, CCDC106, THRA, HMGCLL1, MZT1, PDE7B, ST8SIA3, PPP3CA, CADM2,
NSG2, SF3B4, EDNRB, PPP2R2B, ABI2, MMD, JAKMIP1, IL17D, DCTN1-AS1, KCNIP1, SMIM45, SCN4B, LRRC7, SHISA7, GABRA4, GNAO1, NIM1K, C1QTNF4, FBXL16, SCAMP1, GABARAPL2, CHST10, NGRN, FAM171A1, FAM171B,
ACTR3B, RBFOX1, DCLK2, CORO2B, PITPNC1, GABRA2, GNG7, GPC5, YJEFN3, ARNT2, GRM3, CTXN1, MIR9-2HG, DPYSL2, PLPPR4, LMF1, HCN2, TUNAR, YWHAE, SYT11, CPE, PIANP, KCNIP2, PPP3R1, SOWAHA,
NDRG2, NORAD, MRAS, DIPK1B, SLC1A2, FAM237A, KCNQ3, HIGD1B, GPRC5B, LZTS1, ADCYAP1R1, INSYN2A, MIR9-1HG, MAPRE3, LRRTM2, ANKS1B, NECAB2, CTNND2, PTPN5, LSAMP, PPP1R1B, SLC25A23, CDIP1, SCN3A, CNTFR,
GPR158-AS1, HHIPL1, PPP1R16B, KIRREL3, OPHN1, CSPG5, UROS, LMTK3, EFR3B, CPLX1, LINC01551, OTUD6B-AS1, CAMKV, MT-ND3, ADGRB3, GAD2, KCNH4, CSRNP3, WASF3, CCDC85A, ASIC1, CDK12, PDE1B, LRRC4B, NCDN,
NR4A2, ADGRB2, ADAM23, GABARAPL1, HRH3, JPH4, SEMA6B, ZNF384, LRP1B, DLG4, RGS20, GABBR1, TMEM74B, HPCA, HS3ST5, LRRTM1, MT3, PSD2, LRTM2, SYT5, LINC02525, PRMT8, GNAL, CDH20, ACYP2,
PPP1R3F, METRN, DIPK1C, RAPGEF4-AS1, STOX1, LINC00290, PCNX3, GABRB3, BAALC, TTYH1, SLC6A1, DLGAP3, FOXG1, ARFGEF1, CASKIN1, PLPPR1, STAT6, BAIAP2-DT, B3GALT1, DLL3, SPTBN1, NCAN, ARL3, CELF5, PREPL,
CACNA1E, CASD1, LRRC4C, ASTN1, CDK5R2, ZSCAN25, GRIN2B, CNRIP1, ARL2, MYT1L, SNX32, NRSN1, TERF2IP, OCIAD1, CFAP20DC-AS1, SNTA1, DYNLL2, PLCB1, SOX1-OT, IGIP, RIMS4, DRD1, SLC35F1, NTRK2, SP9,
NUDT3, POU3F2, AQP4, GRID1, SNTG1, BRINP1, SLC35G2, GUCY1B1, FYN, ARPP21, AASDHPPT, GTF3C2, LINC01616, OBI1-AS1, RIC8B, CABLES1, RAP2A, SLITRK2, MCTP1, MT-ATP8, MEGF10, DGKB, DCX, ZNF410, RASL10A,
SLC32A1, ACBD7, RNR2, CACNA2D3, FAM107A, B4GAT1, CA11, HEPACAM, ASPHD1, TRAF7, LINC01122, LYPD1, KCNF1, LRRTM3, MORN4, SYNPR, NTSR2, LINC00641, LHFPL3, NR2E1, MYCBP, GABRG1, GUCY1A2, FAIM2, SIX3-AS1,
KCTD17, ADGRB1, ITGB1BP1, ANK2, CPT1C, TCF4, CGREF1, DUSP8, ERBB4, ALDH5A1, ST6GALNAC6, MLC1, SORCS3, RPRML, HABP4, NPAS3, BCAN, TMOD2, GDAP1, BEX4, NETO1, FKBP1B, SYNDIG1L, MAP3K10, KCNJ4,
CPNE6, FRRS1L, RER1, LIX1, KDM5A, TMEM179, PTPRN2, KCNA4, NYAP1, TAGLN3, ETNPPL, LARP6, CAMK2B, GAREM2, GPR37L1, SH2D5, DACH2, OMG, AMOT, ATP6V0E2, TMEFF1, TMA7, RGS7, FSD1L, MAPK4
